PCYT1B
Homo sapiens, Harmonizome dataset Pathway Commons Protein-Protein Interactions

phosphate cytidylyltransferase 1, choline, beta. The protein encoded by this gene belongs to the cytidylyltransferase family. It is involved in the regulation of phosphatidylcholine biosynthesis. Several alternatively spliced transcript variants encoding different isoforms have been found for this gene. [provided by RefSeq, Sep 2009] (NCBI Entrez Gene Database, 9468)

Link: http://www.ncbi.nlm.nih.gov/gene/9468
Set type: interacting protein
Association: protein-protein associations from low-throughput or high-throughput protein-protein interaction data
Measurement: association by data aggregation

Genes (7):
- ACTA2 (actin alpha 2, smooth muscle)
- ACTA1 (actin alpha 1, skeletal muscle)
- APP (amyloid beta precursor protein)
- ACTB (actin beta)
- ECPAS (Ecm29 proteasome adaptor and scaffold)
- PAXIP1 (PAX interacting protein 1)
- UBC (ubiquitin C)
